microRNA set: skeletal muscle tissue growth (GO:0048630)
Species: Homo sapiens
Database: miEAA, GO Annotations indirect mature

microRNAs (3):
hsa-miR-130b-3p, hsa-miR-335-5p, hsa-miR-34a-5p
